Disease: galactosialidosis
Species: Homo sapiens
Database: GenCC gene-disease validity submissions
Identifier: MONDO:0009737

Genes (1):
- CTSA (cathepsin A): definitive (autosomal recessive, ClinGen) PMID:3136930 PMID:7590240; strong (autosomal recessive, Genomics England PanelApp); definitive (autosomal recessive, Illumina) PMID:7590240 PMID:8514852; strong (autosomal recessive, Labcorp Genetics (formerly Invitae)) PMID:15110321 PMID:23915561; 2 more
